Organism: Homo sapiens
Source: GenCC gene-disease validity submissions

Genes (1):
- KRT74 (keratin 74): limited (autosomal recessive, PanelApp Australia) PMID:20346438 PMID:21188418

Disease: ectodermal dysplasia 7, hair/nail type
Identifier: MONDO:0013975
